Phenotype: Esophageal carcinoma
Organism: Homo sapiens
Source: Human Phenotype Ontology gene annotations
The presence of a carcinoma of the esophagus.
Identifier: HP:0011459
Parent terms: is a Esophageal neoplasm

Genes with this phenotype in their diseases (12):
- DCC (DCC netrin 1 receptor): esophageal cancer (OMIM:133239)
- TGFBR2 (transforming growth factor beta receptor 2): Squamous cell carcinoma of the esophagus (ORPHA:99977, very frequent); esophageal cancer (OMIM:133239)
- RHBDF2 (rhomboid 5 homolog 2): palmoplantar keratoderma-esophageal carcinoma syndrome (OMIM:148500)
- WWOX (WW domain containing oxidoreductase): Squamous cell carcinoma of the esophagus (ORPHA:99977, very frequent); esophageal cancer (OMIM:133239)
- ASCC1 (activating signal cointegrator 1 complex subunit 1): Barrett esophagus (OMIM:614266)
- ERBB2 (erb-b2 receptor tyrosine kinase 2): Adenocarcinoma of the oesophagus and oesophagogastric junction (ORPHA:99976, very frequent)
- LZTS1 (leucine zipper tumor suppressor 1): esophageal cancer (OMIM:133239)
- STAT1 (signal transducer and activator of transcription 1): STAT1-related autoimmune enteropathy and endocrinopathy-susceptibility to chronic infections syndrome (ORPHA:391487, occasional)
- CTHRC1 (collagen triple helix repeat containing 1): Barrett esophagus (OMIM:614266)
- MSR1 (macrophage scavenger receptor 1): Barrett esophagus (OMIM:614266)
- DLEC1 (DLEC1 cilia and flagella associated protein): Squamous cell carcinoma of the esophagus (ORPHA:99977, very frequent)
- RNF6 (ring finger protein 6): Squamous cell carcinoma of the esophagus (ORPHA:99977, very frequent); esophageal cancer (OMIM:133239)
